microRNA set: GO2000811 negative regulation of anoikis
Species: Mus musculus
Database: miEAA, miRWalk GO mature

microRNAs (16):
mmu-miR-146a-5p, mmu-miR-181a-5p, mmu-miR-340-5p, mmu-miR-17-5p, mmu-miR-34a-5p, mmu-miR-7b-5p, mmu-miR-103-3p, mmu-miR-425-5p, mmu-miR-149-5p, mmu-miR-301b-3p, mmu-miR-30e-5p, mmu-miR-107-3p, mmu-miR-19b-3p, mmu-miR-223-3p, mmu-miR-297a-5p, mmu-miR-324-3p
